Organism: Homo sapiens
Source: Gene Ontology annotations
Aspect: cellular component
Evidence codes: IBA biological aspect of ancestor; IDA direct assay; IEA electronic annotation; TAS traceable author statement

Genes annotated directly (3):
- DDX39B (DExD-box helicase 39B): part of, IDA PMID:18593880
- LSM4 (LSM4 homolog, U6 small nuclear RNA and mRNA degradation associated): part of, TAS PMID:10369684; IBA
- LSM8 (LSM8 homolog, U6 small nuclear RNA associated): part of, IEA; IBA

Genes annotated directly: part of, IBA (4):
LSM2 LSM5 LSM6 LSM7

Genes annotated directly: part of, IEA (20):
- LOC107986528 (uncharacterized LOC107986528)
- ENO1-AS1 (ENO1 antisense RNA 1)
- Homo sapiens (human) ncRNA
- USP2-AS1 (USP2 antisense RNA 1)
- LOC105370088 (uncharacterized LOC105370088)
- LOC107986337 (uncharacterized LOC107986337)
- Homo sapiens (human) non-protein coding lnc-HM13-3:1
- LINC00265 (long independently transcribed non-coding RNA 265)
- CYP1B1-AS1 (CYP1B1 antisense RNA 1)
- LOC105377596 (uncharacterized LOC105377596)
- Homo sapiens (human) HSALNT0143440
- LOC124904972 (uncharacterized LOC124904972)
- Homo sapiens (human) novel transcript
- LOC124903091 (U6 spliceosomal RNA)
- ATP1A1-AS1 (ATP1A1 antisense RNA 1)
- LOC100132062 (uncharacterized LOC100132062)
- LOC124903931 (uncharacterized LOC124903931)
- Homo sapiens (human) non-coding RNA
- LINC02580 (long independently transcribed non-coding RNA 2580)
- C1RL-AS1 (C1RL antisense RNA 1)

Complexes and other annotated entities (347):
- ATOH7: part of, IEA
- DLGAP1 antisense RNA 3: part of, IEA
- Homo sapiens: part of, IEA
- HSALNT0003801: part of, IEA
- HSALNT0004989: part of, IEA
- HSALNT0005121: part of, IEA
- HSALNT0008447: part of, IEA
- HSALNT0009091: part of, IEA
- HSALNT0009155: part of, IEA
- HSALNT0010650: part of, IEA
- HSALNT0010657: part of, IEA
- HSALNT0013244: part of, IEA
- HSALNT0013697: part of, IEA
- HSALNT0015518: part of, IEA
- HSALNT0016806: part of, IEA
- HSALNT0017546: part of, IEA
- HSALNT0017841: part of, IEA
- HSALNT0018521: part of, IEA
- HSALNT0019794: part of, IEA
- HSALNT0019795: part of, IEA
- HSALNT0022464: part of, IEA
- HSALNT0024628: part of, IEA
- HSALNT0024936: part of, IEA
- HSALNT0025492: part of, IEA
- HSALNT0026339: part of, IEA
- HSALNT0030008: part of, IEA
- HSALNT0030009: part of, IEA
- HSALNT0030916: part of, IEA
- HSALNT0031409: part of, IEA
- HSALNT0031696: part of, IEA
- HSALNT0031787: part of, IEA
- HSALNT0031788: part of, IEA
- HSALNT0031794: part of, IEA
- HSALNT0032374: part of, IEA
- HSALNT0032382: part of, IEA
- HSALNT0034135: part of, IEA
- HSALNT0039227: part of, IEA
- HSALNT0039335: part of, IEA
- HSALNT0041751: part of, IEA
- HSALNT0041984: part of, IEA
- HSALNT0043406: part of, IEA
- HSALNT0043408: part of, IEA
- HSALNT0045530: part of, IEA
- HSALNT0046442: part of, IEA
- HSALNT0050797: part of, IEA
- HSALNT0051432: part of, IEA
- HSALNT0051893: part of, IEA
- HSALNT0052055: part of, IEA
- HSALNT0055024: part of, IEA
- HSALNT0055371: part of, IEA
- HSALNT0055963: part of, IEA
- HSALNT0056941: part of, IEA
- HSALNT0057188: part of, IEA
- HSALNT0057192: part of, IEA
- HSALNT0059211: part of, IEA
- HSALNT0060109: part of, IEA
- HSALNT0060110: part of, IEA
- HSALNT0060245: part of, IEA
- HSALNT0060879: part of, IEA
- HSALNT0061183: part of, IEA
- HSALNT0062050: part of, IEA
- HSALNT0062071: part of, IEA
- HSALNT0063951: part of, IEA
- HSALNT0064110: part of, IEA
- HSALNT0064948: part of, IEA
- HSALNT0066797: part of, IEA
- HSALNT0067372: part of, IEA
- HSALNT0070003: part of, IEA
- HSALNT0070657: part of, IEA
- HSALNT0071047: part of, IEA
- HSALNT0072066: part of, IEA
- HSALNT0073425: part of, IEA
- HSALNT0073442: part of, IEA
- HSALNT0073443: part of, IEA
- HSALNT0073444: part of, IEA
- HSALNT0073987: part of, IEA
- HSALNT0074326: part of, IEA
- HSALNT0075185: part of, IEA
- HSALNT0078105: part of, IEA
- HSALNT0078442: part of, IEA
- HSALNT0078444: part of, IEA
- HSALNT0082199: part of, IEA
- HSALNT0084942: part of, IEA
- HSALNT0085889: part of, IEA
- HSALNT0085890: part of, IEA
- HSALNT0085891: part of, IEA
- HSALNT0086178: part of, IEA
- HSALNT0086243: part of, IEA
- HSALNT0086719: part of, IEA
- HSALNT0087546: part of, IEA
- HSALNT0090234: part of, IEA
- HSALNT0091959: part of, IEA
- HSALNT0092018: part of, IEA
- HSALNT0094693: part of, IEA
- HSALNT0094983: part of, IEA
- HSALNT0094990: part of, IEA
- HSALNT0096702: part of, IEA
- HSALNT0097948: part of, IEA
- HSALNT0098359: part of, IEA
- HSALNT0098360: part of, IEA
- HSALNT0098954: part of, IEA
- HSALNT0098955: part of, IEA
- HSALNT0101972: part of, IEA
- HSALNT0102103: part of, IEA
- HSALNT0102643: part of, IEA
- HSALNT0103125: part of, IEA
- HSALNT0104192: part of, IEA
- HSALNT0105939: part of, IEA
- HSALNT0105940: part of, IEA
- HSALNT0108685: part of, IEA
- HSALNT0110797: part of, IEA
- HSALNT0111135: part of, IEA
- HSALNT0111267: part of, IEA
- HSALNT0111271: part of, IEA
- HSALNT0111476: part of, IEA
- HSALNT0111787: part of, IEA
- HSALNT0112930: part of, IEA
- HSALNT0115228: part of, IEA
- HSALNT0115825: part of, IEA
- HSALNT0116535: part of, IEA
- HSALNT0116584: part of, IEA
- HSALNT0116588: part of, IEA
- HSALNT0121174: part of, IEA
- HSALNT0121843: part of, IEA
- HSALNT0122230: part of, IEA
- HSALNT0122640: part of, IEA
- HSALNT0122641: part of, IEA
- HSALNT0122642: part of, IEA
- HSALNT0123167: part of, IEA
- HSALNT0123427: part of, IEA
- HSALNT0123691: part of, IEA
- HSALNT0123785: part of, IEA
- HSALNT0123838: part of, IEA
- HSALNT0124085: part of, IEA
- HSALNT0124750: part of, IEA
- HSALNT0125375: part of, IEA
- HSALNT0126550: part of, IEA
- HSALNT0128148: part of, IEA
- HSALNT0134887: part of, IEA
- HSALNT0135107: part of, IEA
- HSALNT0135935: part of, IEA
- HSALNT0136206: part of, IEA
- HSALNT0136207: part of, IEA
- HSALNT0137273: part of, IEA
- HSALNT0138131: part of, IEA
- HSALNT0138726: part of, IEA
- HSALNT0140099: part of, IEA
- HSALNT0140856: part of, IEA
- HSALNT0140857: part of, IEA
- HSALNT0140858: part of, IEA
- HSALNT0141087: part of, IEA
- HSALNT0141371: part of, IEA
- HSALNT0141563: part of, IEA
- HSALNT0143089: part of, IEA
- HSALNT0143335: part of, IEA
- HSALNT0144657: part of, IEA
- HSALNT0146207: part of, IEA
- HSALNT0146948: part of, IEA
- HSALNT0146977: part of, IEA
- HSALNT0150454: part of, IEA
- HSALNT0150917: part of, IEA
- HSALNT0152857: part of, IEA
- HSALNT0152858: part of, IEA
- HSALNT0152862: part of, IEA
- HSALNT0152863: part of, IEA
- HSALNT0153723: part of, IEA
- HSALNT0153946: part of, IEA
- HSALNT0154056: part of, IEA
- HSALNT0158003: part of, IEA
- HSALNT0159032: part of, IEA
- HSALNT0159042: part of, IEA
- HSALNT0159801: part of, IEA
- HSALNT0159838: part of, IEA
- HSALNT0160413: part of, IEA
- HSALNT0160414: part of, IEA
- HSALNT0160415: part of, IEA
- HSALNT0161280: part of, IEA
- HSALNT0163475: part of, IEA
- HSALNT0165700: part of, IEA
- HSALNT0166727: part of, IEA
- HSALNT0168533: part of, IEA
- HSALNT0174351: part of, IEA
- HSALNT0175426: part of, IEA
- HSALNT0175560: part of, IEA
- HSALNT0175754: part of, IEA
- HSALNT0175755: part of, IEA
- HSALNT0175756: part of, IEA
- HSALNT0175896: part of, IEA
- HSALNT0176499: part of, IEA
- HSALNT0177306: part of, IEA
- HSALNT0177704: part of, IEA
- HSALNT0180850: part of, IEA
- HSALNT0182040: part of, IEA
- HSALNT0185247: part of, IEA
- HSALNT0185939: part of, IEA
- HSALNT0187414: part of, IEA
- HSALNT0187469: part of, IEA
- HSALNT0187615: part of, IEA
- HSALNT0188640: part of, IEA
- HSALNT0188964: part of, IEA
- HSALNT0190377: part of, IEA
- HSALNT0193953: part of, IEA
- HSALNT0197937: part of, IEA
- HSALNT0199010: part of, IEA
- HSALNT0200550: part of, IEA
- HSALNT0204333: part of, IEA
- HSALNT0205835: part of, IEA
- HSALNT0208478: part of, IEA
- HSALNT0208985: part of, IEA
- HSALNT0208988: part of, IEA
- HSALNT0209233: part of, IEA
- HSALNT0209234: part of, IEA
- HSALNT0210641: part of, IEA
- HSALNT0211511: part of, IEA
- HSALNT0212540: part of, IEA
- HSALNT0212747: part of, IEA
- HSALNT0214375: part of, IEA
- HSALNT0219398: part of, IEA
- HSALNT0221550: part of, IEA
- HSALNT0221551: part of, IEA
- HSALNT0221578: part of, IEA
- HSALNT0221816: part of, IEA
- HSALNT0221823: part of, IEA
- HSALNT0221824: part of, IEA
- HSALNT0221825: part of, IEA
- HSALNT0222200: part of, IEA
- HSALNT0223948: part of, IEA
- HSALNT0225894: part of, IEA
- HSALNT0227264: part of, IEA
- HSALNT0229773: part of, IEA
- HSALNT0229779: part of, IEA
- HSALNT0231272: part of, IEA
- HSALNT0232746: part of, IEA
- HSALNT0232855: part of, IEA
- HSALNT0239200: part of, IEA
- HSALNT0239726: part of, IEA
- HSALNT0241013: part of, IEA
- HSALNT0241035: part of, IEA
- HSALNT0243416: part of, IEA
- HSALNT0245273: part of, IEA
- HSALNT0250796: part of, IEA
- HSALNT0251735: part of, IEA
- HSALNT0252051: part of, IEA
- HSALNT0252531: part of, IEA
- HSALNT0253608: part of, IEA
- HSALNT0254127: part of, IEA
- HSALNT0254152: part of, IEA
- HSALNT0254446: part of, IEA
- HSALNT0258360: part of, IEA
- HSALNT0258361: part of, IEA
- HSALNT0258362: part of, IEA
- HSALNT0258363: part of, IEA
- HSALNT0259861: part of, IEA
- HSALNT0259924: part of, IEA
- HSALNT0262354: part of, IEA
- HSALNT0264683: part of, IEA
- HSALNT0264887: part of, IEA
- HSALNT0267396: part of, IEA
- HSALNT0268028: part of, IEA
- HSALNT0268826: part of, IEA
- HSALNT0269402: part of, IEA
- HSALNT0272177: part of, IEA
- HSALNT0273346: part of, IEA
- HSALNT0273347: part of, IEA
- HSALNT0277009: part of, IEA
- HSALNT0282516: part of, IEA
- HSALNT0282650: part of, IEA
- HSALNT0283283: part of, IEA
- HSALNT0283853: part of, IEA
- HSALNT0284425: part of, IEA
- HSALNT0284764: part of, IEA
- HSALNT0284800: part of, IEA
- HSALNT0284801: part of, IEA
- HSALNT0285419: part of, IEA
- HSALNT0285507: part of, IEA
- HSALNT0285615: part of, IEA
- HSALNT0286332: part of, IEA
- HSALNT0286626: part of, IEA
- HSALNT0287853: part of, IEA
- HSALNT0291560: part of, IEA
- HSALNT0294860: part of, IEA
- HSALNT0296672: part of, IEA
- HSALNT0296673: part of, IEA
- HSALNT0307287: part of, IEA
- HSALNT0308550: part of, IEA
- HSALNT0313101: part of, IEA
- HSALNT0313102: part of, IEA
- HSALNT0324299: part of, IEA
- HSALNT0329790: part of, IEA
- HSALNT0339134: part of, IEA
- HSALNT0346610: part of, IEA
- HSALNT0365175: part of, IEA
- HSALNT0381272: part of, IEA
- HSALNT0381273: part of, IEA
- HSALNT0381274: part of, IEA
- HSALNT0381910: part of, IEA
- HSALNT0386364: part of, IEA
- HSALNT0405653: part of, IEA
- HSALNT0405654: part of, IEA
- HSALNT0405655: part of, IEA
- HSALNT0405656: part of, IEA
- HSALNT0405657: part of, IEA
- HSALNT0407529: part of, IEA
- HSALNT0407530: part of, IEA
- HSALNT0407531: part of, IEA
- long intergenic non-protein coding RNA 2584: part of, IEA
- non-coding RNA: part of, IEA
- non-protein coding lnc-ABCG5-4:1: part of, IEA
- non-protein coding lnc-AKT2-2:1: part of, IEA
- non-protein coding lnc-AMMECR1L-3:1: part of, IEA
- non-protein coding lnc-AMMECR1L-3:2: part of, IEA
- non-protein coding lnc-ANKRD30BL-3:3: part of, IEA
- non-protein coding lnc-BARX2-3:1: part of, IEA
- non-protein coding lnc-CCDC32-3:1: part of, IEA
- non-protein coding lnc-CEP57L1-3:1: part of, IEA
- non-protein coding lnc-DPRX-2:1: part of, IEA
- non-protein coding lnc-EED-4:1: part of, IEA
- non-protein coding lnc-ERI1-11:9: part of, IEA
- non-protein coding lnc-HTR1D-1:1: part of, IEA
- non-protein coding lnc-LRRTM1-14:1: part of, IEA
- non-protein coding lnc-LYPD6-2:14: part of, IEA
- non-protein coding lnc-LYPD6-2:8: part of, IEA
- non-protein coding lnc-MAP10-6:1: part of, IEA
- non-protein coding lnc-MAP10-6:2: part of, IEA
- non-protein coding lnc-METTL14-3:11: part of, IEA
- non-protein coding lnc-MLLT10-8:1: part of, IEA
- non-protein coding lnc-MPP7-9:2: part of, IEA
- non-protein coding lnc-MRPS14-1:3: part of, IEA
- non-protein coding lnc-MRPS14-1:6: part of, IEA
- non-protein coding lnc-NBN-2:1: part of, IEA
- non-protein coding lnc-NDUFS5-4:1: part of, IEA
- non-protein coding lnc-PCSK1-1:2: part of, IEA
- non-protein coding lnc-PLA2G1B-2:1: part of, IEA
- non-protein coding lnc-ST3GAL6-1:3: part of, IEA
- non-protein coding lnc-ST3GAL6-1:4: part of, IEA
- non-protein coding lnc-ST3GAL6-1:5: part of, IEA
- non-protein coding lnc-TF-3:1: part of, IEA
- non-protein coding lnc-VMP1-8:1: part of, IEA
- non-protein coding lnc-WNT10A-4:1: part of, IEA
- non-protein coding lnc-WNT10A-4:3: part of, IEA
- novel transcript: part of, IEA
- novel transcript, antisense to ORAI1: part of, IEA
- novel transcript, sense intronic to FBXO16: part of, IEA
- PREDICTED lncRNA (TCONS_00003442): part of, IEA
- PREDICTED lncRNA (TCONS_00019049): part of, IEA
- U6: part of, IEA
- U6 snRNA from Homo sapiens (PDB 8QXD, chain 6): part of, IEA

GO term: U6 snRNP
A ribonucleoprotein complex that contains small nuclear RNA U6, the Lsm2-8 heptameric ring complex, as well as several proteins that are unique to the U6 snRNP, most of which remain associated with the U6 snRNA both while the U6 snRNP is free or assembled into the U4/U6 snRNP or into a series of spliceosomal complexes.
Identifier: GO:0005688
Synonyms: snRNP U6
Parent terms: is a spliceosomal snRNP complex
